GO term: pentameric IgM immunoglobulin complex
Species: Macaca mulatta
Database: Gene Ontology annotations
Description: A circulating form of IgM consisting of a pentamer of IgM core units with a single J chain polypeptide.
Identifier: GO:0071756
Synonyms: pentameric IgM antibody
Parent terms: is a IgM immunoglobulin complex, circulating
Aspect: cellular component
Evidence codes: IBA biological aspect of ancestor; IEA electronic annotation

Genes annotated directly (2):
- A0A5F8ADS5: part of, IEA
- JCHAIN (joining chain of multimeric IgA and IgM): part of, IEA; IBA
